Gene set: H3K4me3_Brain Germinal Matrix (part 2 of 2)
Species: Homo sapiens
Database: Harmonizome dataset Roadmap Epigenomics Histone Modification Site Profiles
Set type: histone modification site profile
Association: gene-histone modification site profile associations by modification of histone near gene in cell or tissue
Measurement: histone DNA-binding by ChIP-seq

Genes, continued:
SH3BGRL2, LOC730102, CSRP2, ENPP1, PILRB, SMIM43, TMEM214, MAN2B2, ERICH6B, HSBP1, CARD10, DNAJB11, RETSAT, ZNF30, ICOSLG, CD8B, NCEH1, MRPL12, SHISA3, HMSD, SLC36A4, OTULINL, GOLGA7B, WT1, MIR3656,
FAM27E5, LIMA1, DDX51, MPND, POLR2F, CXCL1, FRMD8, BCS1L, PACS2, DENR, KY, MICOS10-NBL1, CCDC169, SPSB2, POU2F2, IRF6, TEX2, AP1B1, PER2, FANCD2, RAD21L1, SIGIRR, SAMD9, DPCD, LUZP2,
PCSK4, BOLA3, ALG10B, PARP14, CMPK2, TMEM53, QPCT, MICALL2, GRPEL1, FLT4, BORCS7-ASMT, SLC46A3, MAGEE2, KATNB1, DYNLT2, MYH14, EP400P1, DNAJC10, ADM, SLC5A6, NUDT5, MIR31HG, KIN, SWI5, PARP15,
ANO3, SYT2, CCDC175, APOBEC3B, CCDC136, PPP4R3B, CHTF18, SLEAR, SH3GL2, PTS, TCAF2, RNF167, COMMD8, CHRAC1, CFAP418, TIMM8B, MYCBP2, RPUSD1, SNAI1, RRP1, LNP1, ZNF473, TM9SF1, CHST13, ZNF718,
DNAAF9, OBI1, FAM229B, EID3, LRBA, UQCRQ, PEX5L, SPEG, HMMR, ITGA8, THAP10, APBA1, ZNF148, SMC1B, RPPH1, HDHD2, CPVL, SUGP1, VMA12, GNAI3, VPS50, DENND2B, CYP2U1, FN1, PTGER2,
NUDT16L2P, NUDT18, MIR3150B, ENDOD1, RAVER1, WDR55, C16orf46, LSG1, LOC643387, SNORA80B, ANKIB1, DVL3, H2BC26, C1D, B4GALNT2, ULBP3, RAET1K, USP48, BIRC3, PTMS, SEC61G, SMG7-AS1, DEPDC1, MLKL, TKFC,
SLC38A6, GTF3C2, NDUFAF3, ZMYND12, ITGA1, STOM, ZNF300P1, SNX32, CYC1, TMEM126A, EEF1G, GOT1, CAND2, SH2D5, ZNF408, SPRY3, EPHX3, FARSB, ERLIN2, C19orf44, LAMA2, ANKRD36BP2, RSRP1, ZNF706, STK33,
RPL13, BMS1P1, CISD3, AVEN, LMNTD2, RAPGEF5, UBR7, ERG28, ACYP2, LOC100130880, NACC2, PLIN5, EFCAB12, BEAN1, INAVA, PAK1, PPP6R2, RNF144B, DNAAF11, RILPL1, RPL7A, PAIP2B, TOPBP1, CHAC1, PDAP1,
MVB12A, NABP1, PXMP4, SLC25A46, RBM8A, ENKD1, PCDHGA2, FLT3LG, ARHGAP10, FAM114A1, LGI2, SNORD54, LOC100288069, SEC23A, DAW1, STON1, MAP2K7, DDX49, AURKA, N4BP2, KLHL18, NFYA, SGSM3, TMBIM1, NECTIN3,
BLM, COG8, CCDC107, C12orf56, AP5Z1, CFAP263, TAFAZZIN, ERMP1, AGMAT, BBS5, ZNF594, ATP1A1-AS1, KIF17, PHF24, ZNF223, MIR4322, CALB1, SUGT1, VTRNA2-1, ADPRM, KRCC1, RAB27B, TMEM258, TBCEL, ZNF577,
CFAP43, MAL2, INTS11, CCDC191, TPD52L2, GCSH, SYDE1, ANKS3, ZNF204P, MRPS15, COL24A1, PAOX, ZDHHC23, NSUN2, ATXN7L2, BICC1, RHCG, LDHAL6A, ARK2N, WBP2, TLX1NB, SLIT3, HSD17B7, HCG25, MRPL58,
VSNL1, BTN2A3P, HAUS4, LY6E-DT, SHISA4, ICA1L, SLIRP, SYK, AARSD1, LOC100505658, MPP3, MKS1, ELMOD3, WFS1, SERTM1, EXOC7, UBE2V1, CHAF1B, TMEM50A, PRSS12, S1PR3, INPP5B, MSX2, TOMM7, SMIM11,
CCNC, ARPC1B, FHOD3, MFAP4, HBP1, LAMC3, SUPT3H, POLQ, TTC29, TRMT10B, AKAP10, MT1F, SLC25A25, PSMA4, MRPS18C, LRGUK, CAMK1, USP51, SCN2A, C12orf60, TEP1, RBKS, OSBPL2, ANXA2, JKAMP,
PDE1B, HOXD11, SLC30A4, CCPG1, LRRC41, HECTD3, NHSL3, TMX2-CTNND1, EFR3A, KLRG2, CRTC1, ANGPTL4, PMF1-BGLAP, EMX1, RNF126P1, SS18L1, CFAP70, ASCC3, RALB, DNAJB9, CRISP2, TBCE, PSMB1, MIPEP, EEF1A1,
POU6F1, TEPSIN, CLPTM1L, ERBB2, NPHP4, TTC22, MRPL45P2, INVS, RLN2, CFAP95, AIFM1, MCRIP2, L2HGDH, RPP40, MTA3, PCDHB4, OR2L13, ZNF572, KLHL32, SHOX2, THBD, ANKDD1A, IL11RA, SNORD59A, SNRPD1,
POLA1, MINDY3, PRMT5, MIR4741, TAF5, CIDEA, GSDMD, KLF14, NBPF11, JUNB, SLC20A2, PTRH1, DNM1P46, C1orf53, CASP9, DCAF4, CRIP3, BSX, ZNF765, PROK2, TMEM132D, PLS1, DNM3, KIF14, RGPD5,
AP1S3, NEU3, EEFSEC, SLC35F2, ROGDI, YY1, MIR377, TMEM25, SLC35B4, AOPEP, LOC375196, FBLIM1, BATF3, FLVCR2, SPTY2D1, GABPA, NMB, ATAD1, TMEM203, CC2D2A, HCFC2, AFG3L2, GOLT1A, HECW2, AMIGO1,
ZNF197, TMEM150C, VCF2, AKAP11, USP20, B9D2, KHK, EDF1, CGN, RBM19, UBAP2L, NHEJ1, MIR663B, TXNL4B, MIR34B, ERCC6L2-AS1, CNTNAP3, ST3GAL3, DUSP5, MORC2-AS1, ZMYM4, PCCA, PTENP1, STT3A, LONP2,
POMC, POLL, POLR3K, CPAP, GK5, SEL1L, RFX1, CYCS, VWA2, TCP1, MCCC2, TYW5, MCPH1, NIT2, SLC2A8, ARHGEF16, LRP2, TIMELESS, NIPSNAP3B, CPNE8, RAB11FIP2, KIF26A, ARHGEF10L, SLC38A7, BKGD,
MRPL2, NOA1, TBC1D22A, RAMP3, PTCHD4, TUBBP5, FKBP9, FBXL13, AARD, KCNT1, RSPH10B2, MTNR1A, CMTM4, CRABP2, FUT9, TMEM267, LOC339874, APEX2, H2BC11, ACIN1, NAP1L2, RPS6KB1, SART3, HERC5, ERCC6L,
ALX1, FAM153CP, SLC35H1, PPP2R3B, MT1DP, ZSCAN25, SNPH, CMTM7, CBLN1, ARFIP1, ZNF707, PNPLA4, KIF9, P4HA3, HOXA13, TRAP1, MYBBP1A, FGFR1OP2, ARHGEF40, ZFP90, CSNK1G1, TBCB, AHI1, DNAJC28, CIAO2B,
CXCL5, RAD51, HASPIN, WBP11, ZNF630, MEGF6, LINC00290, LLGL2, RAE1, SNX8, ASPHD2, ZNF451, BOLL, TAX1BP3, ALG14, THOC1, USP34, DDX46, PGLS, ANKRD20A1, RNF166, HELZ2, GSTZ1, ZC3H8, PLEKHF1,
PES1, PEX7, ZNF717, BAG2, ZNF22-AS1, DCAF13, TIGD6, MED18, RAB22A, RPL39L, SAMD1, DEDD, TFAP2E, C9orf78, TRABD2A, CYB561, ORC2, PRKAG1, MPLKIP, ARHGAP22, APH1B, TSR2, POM121, MAK16, RABEP2,
SORL1, ZNF257, ZPBP, IL10RA, FAF2, SASS6, GRK4, TFB2M, CCDC170, INO80B-WBP1, CSPG4, HDAC11, TCF12, CMTM2, ACTR1A, LOC100505622, LOC100132891, RGS10, DGKK, DPM1, ETV5, ZC3H6, ARHGAP12, CDC42EP2, XKR9,
PRDM16, HSPG2, VMA21, ACSF3, SLC29A1, PRSS3, EPG5, ABHD17C, QSOX2, COPE, SLA, ZNF672, OCRL, CIMIP6, MSH2, CIB2, NEURL4, DNAH9, MIR4783, PDSS1, RHOBTB1, KLHL5, IFT20, FAM184B, GINM1,
MRPL39, RNGTT, POLM, SPICE1, KLHDC9, LOC645513, EXOSC1, PALM2AKAP2, CCDC122, SGMS1, YJU2, CTC1, LRRC47, OXNAD1, ACTR5, RIMS4, RNF126, ST3GAL4, VWA1, GKAP1, KCNAB2, PLAU, MRPS23, CCDC178, APLF,
KCNT2, MAP3K15, ACTL6B, SNORD1C, DHTKD1, STAU2, LETM1, ENTPD3, GLRB, UFM1, ZMYM1, HHIPL1, MOSPD2, GTF2E1, MFSD2B, C2CD4C, HTR6, TEKT1, EIF1AD, EIF3K, FAM86FP, NGB, NPFFR2, MEIS2, TMEM67,
LINC00467, RIBC2, SLC44A3, GPRIN2, RABEP1, PARP2, FUCA1, ADRA1A, ZDHHC8, AUP1, DMD, TRNT1, PPDPF, VRK2, ZNG1A, ZSCAN18, TMEM221, B4GALT6, LRRC14B, CXorf58, EIF4EBP3, RBM11, NPAS2, TOLLIP, UFL1,
HOOK2, PMAIP1, RNF185, PLD5, GCOM1, MIR219A2, ZRANB3, RPS5, CD8A, PAQR3, LRRCC1, SNORD46, FBXW4, ADAMTS1, SLC46A2, MFAP3, EIF3J, SLC39A1, ABHD1, ATOX1, TST, IMPA1, PHKA2, TCF25, CCDC47,
NDUFAF2, FADS6, OPLAH, C16orf86, KCNK15, SCYL3, PRKG1, UBN1, TMEM198, MYO5A, LOC100289650, MIR155HG, REV3L, VPS33A, PRRT3, WASHC2C, MTRFR, FAM90A1, CRIPT, ZFAT, COXFA4, LRRC8C, ZNF862, SMC1A, ACTR3C,
RITA1, FOSL2, LINC00115, HMGCLL1, DPYSL2, CLCN7, NCK1, MPV17L, GUSBP5, POPDC3, GALP, IRX2, RNASEH1, CAPN10, SLC66A1LP, SEC61B, SKIC3, LOC646999, YTHDF3, ARHGDIA, C1QTNF3, ZNF229, PHF1, SLC31A2, ZDHHC21,
RPP38-DT, PTGIS, BUD31, LHCGR, VAV3, TWIST1, KDM7A, MIR3621, PTPRE, ZNF292, THAP2, CHST12, SLC33A2, NOMO2, MIS18A, RPAP3, STX3, TMX2, CDK7, LOC643923, TRABD, RENBP, TMEM196, SH3RF2, SFMBT1,
LANCL1, GHSR, BBIP1, GRM8, PSMG1, SLC7A2, ZNF57, GTF2H5, PLEKHH2, THAP7-AS1, PACSIN1, NUDT6, SLC60A1, FAH, ANAPC1, CTHRC1, TUBE1, MBLAC2, NEDD1, RIC8A, IFI44L, MAN2C1, USP18, MSRB3, EFCAB6,
SWSAP1, THAP7, MMP28, APOO, NEURL3, POLR2J, ARMC10, FAM27B, ZC3H3, BLOC1S5-TXNDC5, AGTPBP1, KHSRP, WDR48, SIMC1, EFNA5, EXOSC7, MATN2, CES1, ASS1, RALGAPB, ZNF79, IK, WASHC2A, EAF2, GNPTG,
COX4I1, NAPA, SLC16A2, CLDN23, NKX6-2, SCAP, MIR1258, CKMT2, NOD1, C1QTNF4, DNAJC27, CD9, ZFP69, SRP54, ELAC2, SETBP1, MEIOC, ANKRD18DP, ACAD9, SYNDIG1L, PPP2R5E, CCKAR, TGFBI, PNPLA5, FBLN2,
HLCS, WIPI1, HIRIP3, PLIN2, ANK1, SDE2, NME5, CTSL, AURKC, BTN3A3, SNORA57, ZNF684, SSTR4, WHAMMP3, RIT2, FBXL12, CRISPLD2, MARS1, GDAP1, SLC31A1, SRFBP1, HPS4, COPG1, THADA, ZNF345,
ZNF496, SNHG11, POC1A, ZRSR2, THOC5, PSMA3-AS1, GLE1, TBC1D8B, LOC100132356, MIR760, STEAP4, CYTL1, GNS, GM2A, TMEM232, SLC25A18, CDYL2, E2F6, VPS4A, FBN2, CTNNBL1, CNTNAP5, SHOC2, APOBEC3C, MAPK9,
KCNH6, RPAIN, PRR13, ANKRD35, HYCC2, WSCD2, ANKRD20A5P, ARL15, RPGRIP1L, HSD11B1L, INPP5J, TNFRSF11A, KIF1B, LOC100506746, NPRL3, COQ5, NSMF, NIPAL4, PLEKHG3, C1RL-AS1, TGFB1I1, CPSF7, LIN52, NDUFB5, NSMCE1,
STK11IP, B3GALNT2, ASAH2B, PDCD2, STYK1, SDR39U1, CACNA2D3, KCNH8, MIR4767, DDX42, INAFM1, PPIB, HMBOX1, TIPIN, PIK3AP1, KCNG3, ARHGEF28, COL16A1, SLC16A5, RXYLT1, DAPK2, TLE5, PLAGL1, TRIM67, CFAP68,
LY75, DEUP1, KCTD10, POLE4, ALG2, DUS4L, ZNF598, ZNF548, RAB9B, ARSJ, NEFM, KIF26B, ZNF274, TMBIM4, PMS2P3, AMN1, MGAT3, CADPS2, H3C6, SUCLA2, ZNF75A, PDE4A, RFESD, SYCP2L, USE1,
HSPE1, LRIF1, CEP41, PPP4R4, CERKL, RFNG, ANKRD34C, MYCBPAP, MYO9A, SERPINB1, LAMTOR3, DCTN5, TCAIM, WDR72, ARMC2, PRKAG2, MT1JP, ERLEC1, POLD4, SH3PXD2A, KRABD4, C19orf47, FBXO47, BTF3L4, ISY1,
IFFO2, NME7, ZNF890P, YIF1B, APAF1, DNAJC25-GNG10, GRIK1, MX1, HMGB3, RELN, NUCLEOLIN, CDS1, RMND5B, FAM151B, KTN1-AS1, PPFIA1, TEAD3, ECE1, RPIA, ATG9A, KLHL22, SYNJ1, EIF3I, OPTN, KDM5B,
CYP1B1, CNPY4, PVALEF, LAP3, OSER1, PIGB, CCNP, FAM174A, SPIDR, ZNF700, KMT2E, LIAT1, MIR375, MEG3, SFRP5, CHN1, MYO6, ABCA5, PRDM5, GABRA3, VGLL2, ISY1-RAB43, MARCHF6, HSD11B2, CAPN5,
ARIH2, FKBP8, ANKS6, LOC100132352, NPM2, C6orf52, EME2, TMPPE, PLD1, ATP12A, RHOJ, FOXI2, BLVRA, SLFN11, MIR7-3, TBC1D32, SRD5A1, LINC00320, GOSR2, WDR45, TRIM6-TRIM34, CTSO, OPA3, NICN1, UFD1,
ANO5, DNAJC19, TAMM41, RNF181, RASGRP1, CHCHD1, ZNF101, TMEM129, AKAIN1, SOCS1, LOC440896, ITGB4, EDN3, ZNF597, POMT2, MRPL43, INO80B, CHCHD5, C19orf48P, SHC3, CHMP4C, ST7L, MIR572, ARFIP2, MIR762,
PRDX3, GPR101, TTLL13, NT5DC1, CMC4, ANKRD44, ZNF620, ITGB1BP1, GOT2, IKZF5, CCDC180, TMEM37, TRIM45, NRDE2, USP35, PITPNB, TYW3, MOCOS, STK36, ASB16-AS1, CDT1, TUBA4A, OXGR1, C9orf43, ZNF24,
AP4E1, SAMD15, HDAC6, FYRD1, PGM5P2, SLC29A3, GTF3C6, SLC12A8, NEU1, SLC17A5, KIZ, WNK3, RETREG1, ZNF133, NOCT, DNAH6, RARS2, FA2H, FAM86HP, NANS, RNFT2, CPTP, PLEKHA2, ZNF114, CCDC6,
LYRM2, NET1, ZNF544, ANKRD49, TTF2, BRME1, FHIT, TMEM250, LIG1, AQP11, ANKRD29, CPAMD8, STX8, C1orf220, KCND2, LOC100499489, DRC11, ZNF560, RAB2B, NAA80, RBM47, RSL1D1, ZFAND2B, SLX9, TBXA2R,
PEPD, STAG3L2, DRC7, ZBTB21, AJAP1, SLFN5, BCL2L11, CENATAC, APTX, RTN4IP1, PA2G4, ANKK1, HAUS5, ARHGAP1, LPAR3, ZNF670, MXD1, ROPN1L, MIR611, RFC2, HNRNPUL2, KCNA4, PDE7A, RRN3, TMEM17,
FAM241B, NUP133, CA14, SELENOH, RPS21, EGFL6, TRPC5, GBGT1, RPS6KA6, LRRC42, SLCO3A1, UBE2D4, URB1-DT, HAX1, BAALC, TPM1, ZNF529, SYN2, C19orf73, TUBD1, ADAM5, PPIL3, LIMK2, PGS1, TRMT2B,
SLC7A4, FOXN4, SWAP70, SPIN2A, ANKS1B, HIP1R, NDUFAF6, MED14, PPP1R14C, GPR39, PDSS2, PRRG4, RNF152, CLYBL, ARFRP1, ZNG1C, GINS3, TSG101, THEM4, TMEM63A, TBC1D2, CRYL1, GCGR, DLG5, PEG10,
SLC16A1, MARCHF1, ZNF141, CCZ1, PEDS1-UBE2V1, GPR157, RAD9A, VCF1, COMMD3-BMI1, PRICKLE1, PLGRKT, UXT, EXOC1, DUSP3, RNPEPL1, PLAG1, REV1, P3H4, IFI6, FBXO4, LINS1, CR1L, MAP3K7, LRRK2, CTDSPL,
INTS4, STAG3L4, RCAN1, SEPTIN7P9, SLC9A7, GLDC, EGR1, FRRS1L, ZNF491, FAIM2, CCN3, NEK9, BAIAP2, SHQ1, USF2, SNRPC, PLAAT4, NOL7, ADAMTS20, SEC24C, ZNF671, ERP44, NTHL1, ADAM32, CDC23,
TECPR2, NUSAP1, PHTF2, GPR139, SLC25A21, TESK1, TMEM42, WNT9A, KCNJ5, STARD7, FBXO44, ALOX12, RIPK2, DPY19L2P2, BAP1, LRRC46, MFSD12, SEC61A2, ZNF235, MALT1, CECR3, RBPMS, RBM7, ZNF763, PCP4L1,
KCNJ2, GMPPB, LGR6, RTL5, CLPSL2, SMIM10, FHIP1A, ZSWIM2, LOC100130992, TFIP11, TAGLN, PRR12, DHRS4, PITRM1, PLK5, ADCK5, TNFAIP3, PPP5C, FAM120AOS, ECI2, FADS3, PRKN, TSTD2, ACSF2, DUSP23,
MCM4, SPATA2, EPHA8, JCAD, SRD5A3, BLOC1S6, SNRPD2, RIN3, SEPT5-GP1BB, MTFR2, UBAP1, KCNK12, LOC100505549, UFC1, NUTF2, PROCR, ITPR2, SHARPIN, PHF13, POLRMT, CAP2, NDUFB6, SHROOM2, NKAIN2, ERCC8,
TEX22, SDF2, FASTKD3, TSPYL3, CEP43, ADRB2, PON3, SACK1G, ATP9B, ARRDC1, UVSSA, MBD5, ZNF853, NME6, CENPH, SCAMP1, ZNRF3, PPP1R37, MXD3, COL15A1, SAMD5, SLC8B1, PCDHGB5, IFT172, SMC6,
DYNLRB2, KCNE5, SERTAD3, MYH11, MBOAT1, SURF1, SBSPON, STAR, DNPEP, DNAJA1, SPMIP4, MRPL55, RNF34, NDUFA10, GNL3L, KLF4, PIGA, COXFA4L2, CNTNAP3B, GEMIN6, NOL9, SPHK1, PRKCQ, TGM2, ESCO1,
GDPGP1, KIF13B, CYP4V2, CSNK2A2, ADGB, EIF4B, TMEM8B, MLNR, SHFL, BPGM, RERG, DISP1, SLC9B1, S100A11, WSB2, GAS2, THNSL1, RNPS1, METTL26, CYP2S1, THEM6, PSENEN, PRKCH, AAGAB, PCBP1,
SPATA42, DENND10P1, ATP5F1C, RIOK2, PPP2R5B, EDC3, MUL1, MEIS3, MT2A, TPPP, MIEF1, SPCS1, KYAT1, MIR124-3, MTG2, ADK, WNT3, RASSF3, RTF2, PBRM1, BTN3A1, DPP3, TMEM143, ZBTB8B, PRLHR,
RBMXL1, GCHFR, SAXO2, ALAS1, CCDC171, SPATA32, CREBRF, RBM25, COMMD1, SLC2A6, TUBGCP3, HERC6, TMED1, RHOD, ZNF433, LOC441666, TLK2, PRELID1, OS9, MARCKSL1, NFKB1, CENPQ, SEC24D, FBXO8, NEK10,
ATG4D, STIMATE, SPC25, CFAP251, BAG4, CCDC28A, IDNK, SCN1B, NCDN, RRP7A, IL13RA1, B3GALNT1, NKRF, ANKRD45, PUDP, EFCAB13, GPX1, HPSE, NDFIP2, TPRKB, NBAS, RAB15, CHPT1, RPL17-C18orf32, JMJD1C,
MYRF, ZNF142, CCDC15, XRCC1, SNX31, IL17RA, ZBED6, TSHR, TPK1, CLPB, RAB20, ZNF816-ZNF321P, DENND10, ANO10, ZNF181, ARMC7, TARS3, KCNE3, TPST2, LOC100506990, TTLL9, LOC100506469, ERBB3, AMMECR1L, ATIC,
TSPAN14, SMYD4, FCHSD1, SERPINB9, ZNF26, SMIM7, UBE2E2, SLC39A8, TOMM6, STRADA, TEX26, SOD2, AFF1, CATSPERE, GUSBP4, IRAG1-AS1, ZNF833P, SLC35B1, MRGBP, NKX2-6, NXNL2, EPB41, CERCAM, RABL2B, CEBPZ,
CDH18, INSM2, TAF3, UBE3B, CRYGN, PEAK3, SUV39H2, FBLL1, LMBR1, FGF19, ADI1, VTI1A, ALDH1B1, SLC15A1, MIR212, WARS1, CACNG2, TOMM40, DIRC3, PEX10, TNFSF9, LOC100506083, TACR3, RAB5C, GPR37,
CARS1, TLR2, DNAI7, RFC4, AOX1, GYG1, GATD3, SUSD1, ING2, ZIC3, ESRRG, NAGA, RPGR, PLPPR1, TEAD4, ADCY2, MATK, MIR4466, GNL3, PARS2, RRAGB, FAM53A, PLPPR5, ZCCHC7, VWA3B,
PTPN23, FANCF, ARSK, GOLGA1, UBL7, B3GNT7, RCOR1, NDUFS1, TGS1, DCAF12L2, HBEGF, EPSTI1, FAM86C1P, NUP88, CNST, DNAJC25, TMEM38B, TUT4, GPR63, FAM241A, TACO1, NAP1L5, FAM86EP, CIAO3, POP7,
RBM42, ADAMTS3, RSAD2, KDR, LY6E, SERP2, RPP25L, GPATCH11, DHFR2, FOXQ1, CDC26, SCN5A, RMC1, TCF24, CD302, HTT-AS, LINC01558, PRRX2, OCA2, MRPL21, FERD3L, ZFP41, RBFOX2, WDR25, ARHGAP11B,
C1orf115, DUSP14, ORC1, AGBL3, C11orf24, RHBDL1, NEK11, MED23, EEF2KMT, SLC19A1, DCHS2, SMIM29, CDCA5, PAMR1, NSUN5P2, PORCN, RAD51AP2, CD58, AHNAK2, FAM86DP, STK10, CFL1, PRUNE2, ACSL1, NTSR2,
CIART, DTYMK, METTL21A, VGLL3, LINC03042, ZNF143, NKX2-3, TCEAL6, SLFN13, OTOF, HPDL, MRPS17, AHSA1, LHX4, UGDH, POLH, NXT1, COX11, PIGY, FAM149A, STPG2, YARS1, IFI27L2, NDUFS3, CPSF2,
EREG, ADCY4, DACT3, NUP58, PARG, UBXN10, GSX1, ZNF846, MIXL1, PAXBP1-AS1, COL4A4, KLHL8, TP53INP2, ANKRD26P3, DOCK8, SMCO4, MTCP1, HOXD9, CAMK2N2, LOC284080, STEAP2, SIX6, GRIN1, JMJD4, MRPS26,
TAOK1, CACNA1D, GLB1L3, PDE1A, GPX7, MIR3178, PLA2G4C, PRSS56, CAMTA1, LINC00421, GSG1L, DNAH10, SFTA3, EMC7, LYST, LOC100190940, EN2, DYSF, PPIEL, IDI1, JAZF1-AS1, DDX21, C1GALT1C1, ZNF546, ACP1,
ADCY8, CDKN2B, SLC29A2, ATP8A2, HMCN1, STEAP1B, MAP3K4, TBC1D19, LAMP3, SERHL2, SLC25A27, TRIM61, CHRNA5, SIM2, GJB6, PYGL, ZFAS1, DNAH12, IL12A, ZNF619, SCO1, LPP-AS2, MAL, CCDC3, TUBA8,
SLC27A2, PLA2G3, BCAM, TFAP4, EFCAB10, ADAMTS18, DAAM2, DDX60L, RBM48, YJU2B, ALDH1A2, ZDHHC4, VWA5A, MIR564, TSPYL5, SELENOM, LZIC, ZSCAN20, SLC4A11, SFSWAP, LTBP3, FAS-AS1, CCNF, NIP7, PNISR,
SETD5, TMED8, FAM168B, SCAF1, RABGGTA, MPV17L2, GOLPH3L, PIEZO1, ZNF367, ZNF777, ZNF804B, GPC5, QTGAL, WNK4, PLEKHM2, DRAM2, CCDC138, SPATC1L, PDCD7, OAZ3, ZNF813, ARHGEF7, GTF2H2C, LAMB2, IQSEC3,
TDP1, MRPS27, SOX5, PTGS1, TTC23L, PCK2, AK8, ZNG1E, MMAA, PGPEP1, ITGA3, PPP1R13B, C14orf93, ADAT3, CAPS2, TPR, SFXN2, DBX2, PABPC3, SLC22A5, CRADD, GRIK3, HNRNPA2B1, SANBR, SLC7A3,
SENP1, MRNIP, DECR2, IL1RAP, SPAG7, INPP5K, ZNF747, ZBTB3, RTTN, LOC155060, PUS3, GOLGA8A, ASH2L, H3C2, MCM10, FBXO10, RHOQ, PET100, EBF2, AXDND1, SMIM8, TAPBPL, COQ10B, FZD8, ISG20,
HS2ST1, PLAC9, CTSB, VLDLR, DCP1B, CD99L2, PRDX6, HYKK, TFB1M, ATXN7L1, ZNF189, UQCRC1, RPAP1, PAH, TLCD3A, SLC9D1, BAG1, KPTN, MAPKAPK3, DCTN6, DPP9, BCKDK, FBXW10B, NDUFA11, RGS9BP,
ZNF252P-AS1, PYCARD, UNC45A, CYP4X1, LRRC57, CDK18, TMC5, RASSF4, BBS1, ZNF816, CACHD1, QARS, PWWP2B, CARF, SLC26A11, SLC26A5, GRPEL2, WDR5B, PFKM, RASSF5, HAUS8, H2AC11, EAF1, GMPR, MTERF1,
CIDECP1, P2RX4, DSG2, AP1AR, MARCHF10, IFT27, BIRC6, TNFRSF11B, RBP4, ZNF429, C4orf36, PLRG1, B3GALT5-AS1, PTPN14, GLMP, ZNF470, MDH1, ERCC4, RAB37, SDHAF2, GARRE1, KNOP1, ZSWIM1, KCNK9, FOXO4,
CA5B, EIF4E3, GLIPR2, CMC2, COX17, KCTD19, MSTO2P, DISC1, TRMT5, RIMS2, THBS4, CYB5R1, TTC4, ACVR1, SNORA9, MPPE1, CXCL2, SLC24A3, THBS3, FAM20A, BST1, PEDS1, BLZF1, POLK, MIR3928,
MIR4787, LOC344967, LOC100631378, WTIP, HOXB7, SEPHS1, GLB1L2, ELMO2, BCL2, CNOT6L, PIGV, EDA, WDR12, MRPL30, NEFL, RELL2, MICAL2, CCDC83, ANKRD26, TSPAN2, LOC100270746, NDUFAF8, TOP1MT, ZFP3, ANXA5,
GLT1D1, HPS3, CFAP144, PLLP, EEF1E1-BLOC1S5, ABITRAM, PTGER3, RPL23AP7, DPH2, MIR3153, RASGEF1A, COA1, HPS1, CXCL6, MTX3, FREM2, MED7, ZNF382, STK16, YRDC, ING5, ETNPPL, HNMT, ADAM23, MICU3,
SCUBE3, HSPA14, ERCC6L2, PDHA1, ZNF689, DNMT3A, PTK2, PLEKHH3, ATP6V0D1, ZNF677, IPPK, CDK11A, ZBED11, CPLX3, LOC100294362, NUBPL, HTR1E, PFDN2, SLC9A3, RNF6, PSMD13, PRMT7, ZNF530, C8orf33, SEC14L5,
ARHGAP45, MARCHF11, CLTB, ITPKA, WWC2, DEPDC7, ADAM15, JMJD7, ADAMTS16, KRT18, DIS3, RANGAP1, PQBP1, NOL8, MEST, DNAJC27-AS1, COPB2, CARMIL1, DCTD, KCNJ11, NXF1, EIF3G, CHPF, STAM, BBS12,
SNTA1, H2BP1, FAM161B, SCYL1, HERC3, TMEM45A, SQSTM1, BABAM2, KSR2, WDR87, SLC40A1, ORC5, SYNJ2, COA4, ST7-AS1, SSR4, DIS3L2, SERPINE2, ESRRA, DGCR5, KATNAL2, TSPAN33, POC5, UBR4, LOC151484,
MBD4, SCUBE2, TMX4, PRXL2C, SUSD6, BEND6, ALPL, LOC100130987, CPSF4, CDKL2, MTBP, FBXO30, UCP1, ARC, MIR4530, SHISA5, GNMT, THAP4, COMMD10, NUP62CL, ZNF585A, AASDH, LAD1, ATP7B, RAB27A,
NOP16, CWC15, RARRES1, LOC150776, CLHC1, GJB2, SLC25A33, GALR1, RCSD1, FBXW10, TF, HADHA, PTDSS2, ZNF629, TMEM185A, PMM2, MCEE, CPPED1, SLIT2, ETFRF1, PRXL2A, MYOCD, OAS3, LMTK1, EMSY,
DLX4, TFAM, HIGD2A, MIF4GD, KIF3B, SPATA20, GUSBP2, PRSS23, MATN3, FBXL6, OTOP3, LOC728819, PLEKHD1, MIR4651, AGO3, LINC00265, WASH7P, PCDHA5, GAR1, MINK1, CCDC82, UNC119, SMG7, CTU1, ZCCHC9,
LPIN3, CRACDL, NT5C1A, IKZF1, N4BP3, ACSL6, TRNP1, TUBB2A, SEPTIN9, LRRK1, GUCD1, HACD2, LOC645166, SCIN, EIF3D, GEN1, ARHGEF3, RARG, SGSH, STAT6, ERGIC1, CFAP300, PLCG2, UBXN8, ABCG2,
FAM24B-CUZD1, TCN2, GPR83, COX6A2, ELAVL3, EFHD1, C6orf62, CENPL, CCDC93, INTS14, HSPA12A, SUSD4, BDKRB2, EPB41L4A, VEGFC, BBS4, C3orf52, ITPR3, TMEM186, MTR, ANKRD36B, PHKA1, CRYGD, PSMD4, DPH6,
FLT3, MFN1, ANKRD10, ZBBX, TBC1D22B, EIF4E2, TCEANC, RYR3, MIB1, COMMD3, NSMCE2, FAM66B, AKR1E2, FOXO3, PGM5, CLASP1, FBXO45, HOXA4, MEI1, ZNF333, NIPAL2, ZNF549, SCGB3A1, GPER1, PEX1,
MIR4754, KL, CACNB2, CARS2, ITGA9, FRA10AC1, RIOX2, SPRING1, NPTX2, GDF6, ISCA2, PELO, SLC26A7, C3orf80, MBTD1, TXLNG, KCTD7, MRPL28, RTCA, TSPAN9, EPHX4, MRPL13, TASOR, ZBTB6, NQO1,
SNHG4, CA7, SCTR, MARVELD2, NSDHL, GAS7, RNF214, RABGAP1L, RIC3, SLC27A1, ZNF540, SPIN3, VPS37C, B3GAT1, WFDC2, FIGNL1, PCDHAC1, IGF2BP3, USO1, UBA6, N4BP2L2, ITGB3, CFDP1, NDUFB1, SGCE,
LAMTOR4, CLMP, DFFB, PDK3, FCSK, MTF1, SOX14, CDKN3, MAGOHB, SF3B3, DRC5, ZNF555, AP2A1, SVIL, SKIC8, CSTF2, CERS4, UBFD1, DNAH8, ANPEP, HTR5A, MYO9B, ADPRH, IFIT3, RTN4RL1,
NIT1, LRRC8A, DMAC1, DDX60, UCP2, RBBP7, CA13, ZNF425, NBR2, HMGA2, SQOR, SPOUT1, ZNF623, FAHD2A, RRP12, SASH1, TIGD4, ACADL, PAK6-AS1, TNFSF12-TNFSF13, SLC35G1, TDRKH, TMEM60, NOX5, SPAG16,
ITIH5, LOC652276, WASHC5, TMCO4, ZNF8, NKAPD1, PPP1R3D, ZNF414, PDCD11, CMSS1, NFXL1, MSX2P1, PARVA, FBXL20, TCEA3, LOC554206, KIF24, SLC16A12, ZNF563, RHEBL1, FFAR4, TMEM230, LGI3, MATR3, VAMP5,
PPME1, CCDC81, GLYATL1, NOL6, APOBEC3G, AMZ2, ATP10D, NPC1, XPNPEP1, PMS2P1, POLR3F, TTC14, SLC39A11, B4GALNT4, RGS2, CPLANE2, CHGB, GLB1L, ARL3, POU2AF3, EEF1AKMT2, NPY5R, MRPS35, COL21A1, HAND1,
TAF12, EHD4, DNAJC3, PNMT, DRG2, PLCB3, LRRC10B, MRPS14, EFL1, NPY2R, MITF, TMEM120B, PLCL2, RPS13, EIF6, TOR3A, MOAP1, RUSF1, HOMER2, CDCA3, ACADS, COX14, MRM2, KICS2, ANKRD16,
RTRAF, PIK3R5, HIBADH, ELP1, BAIAP2L1, PAN3, GABRE, CYREN, PGAM5, FHIP1B, ZNF622, BHMT, RBP7, SCML1, CYS1, APOOL, MIR1292, KYAT3, CLCN4, DNAI3, CAMKK1, ACHE, CHUK, ZNF783, BORCS7,
STARD8, EDN1, MIR4482, MGC72080, BOP1, FAM133B, PRKCI, MTIF3, UBAC2-AS1, PACSIN3, PPP1R42, ARHGEF18, FBXW2, FAM3B, EBF3, CHLSN, MED11, SETD2, DEGS2, ERP29, CCDC66, EMC8, KLHL34, LOC100289495, TRMT13,
VAV2, ZNF578, ZMPSTE24, NAT10, LOC644554, DOCK2, JPX, TAF1B, MYO10, FTO, TBC1D31, HMGXB3, FGL2, ZNF595, SNORD52, MRPS33, SHBG, ARFGAP1, LOC100507053, ZSWIM6, NARS1, PGM3, RWDD3, METAP1D, RRBP1,
IL4R, MRPL14, TMEM219, DENND2C, ECRG4, TYK2, EXOSC3, CLTCL1, ETFDH, RAD9B, ZNF696, TTPAL, MYBL1, G6PD, ALYREF, SOX3, KCNH7, RNF175, SORT1, CCL2, CHST9, ISOC1, FBXO17, DNAH11, CNEP1R1,
CHDH, ECH1, TRADD, TXLNGY, BTBD17, ADAMTS19, INKA1, LOC100507156, DYNLRB1, SIRT2, COL7A1, NCBP2, KRIT1, ARMC3, PI4KA, SLC38A10, TLX3, DHRS4L1, SRCAP, NEAT1, ACP7, MTREX, HTT, ATP6V0CP3, GUCY2EP,
PRPF3, TIMCC, ACVRL1, TSPAN15, RGN, ZNF815P, TAF6L, FDX2, COPG2, SETD6, ZNF492, POLR1H, KRABD3, CFAP77, TONSL, TENT5D, CTTN, ARHGAP11A, ZDHHC7, CAP1, DYRK3, MVK, PARL, GGPS1, ZNF664,
CZIB, FNDC1, MCTP1, ATG101, PLEKHM1P1, CLOCK, ATG2B, FIGLA, MRTFB, TMC7, PCED1A, ASF1B, SNORA50C, SCYL2, TNFAIP1, MCFD2, GBX1, RAB38, STXBP6, WDR4, SMPD2, CFAP36, BHLHE40, TEKT2, PNPT1,
DYNC2I2, HES2, DOK4, DYNLT5, SGTB, ZNF527, MIR425, PTPDC1, PDE7B, LHPP, DRD4, PTRH2, OGFRL1, ZNF584, LIPT1, KRT10-AS1, PRMT9, HAUS2, MMUT, PDE10A, PPP1R3G, UEVLD, AGK, POP4, USP30,
NUP188, RRAGC, LOC644145, TP53BP2, COA8, GADD45B, PHOSPHO1, NIF3L1, MORN1, TWF1, PRR5, PDK4, PHOX2A, MIR3150A, LOC283922, CNP, CD99P1, TOR1B, GTPBP4, DNAJC24, EBP, VAMP1, CCT6A2P, ZFY, MAPK8IP3,
NUBP1, CLUL1, SPECC1, STRADB, EIF5, TMEM116, LOC81691, ARID3B, BNC2, SNX30, ZBTB2, RASGEF1C, CHKB, AFG2A, HOATZ, WBP2NL, TBXT, ZNF391, PABPC4L, FAM161A, INTS12, PVR, PAXX, TPTE2P1, RRP9,
TRIM71, VIPAS39, DRD5, AKIP1, IRAK2, PCSK1, LOC100507462, ZGRF1, POLR2L, CSGALNACT2, BGN, SLC12A9, PERP, C5orf63, NHSL2, LRRC23, B3GNT4, PIP5KL1, PMF1, SUMF2, ANKRD27, PMEL, TRPC1, AIRE, CDC42SE2,
YAE1, POGLUT2, RASGRF1, ZNG1B, BOD1L1, PARP3, TSN, DNPH1, PIGP, MRE11, TM6SF2, HELQ, MIR152, DHRS12, MCRIP1, PAK1IP1, LHFPL1, DNASE1L1, HSF1, DGCR6, TMEM132E, NAT9, YWHAH-AS1, SEC22A, CFTR,
PGM2L1, COPB1, PCBP1-AS1, VPS16, GNRHR2, GAREM1, EHHADH, KCNN1, DUSP6, RBBP8, GTF2F2, SPTSSA, LOC148709, LINC02913, RAD17, ZNF284, TRMT6, OXSM, ISM2, HORMAD2, MIR320A, MOGAT1, CR2, SOAT1, GLDN,
CARTPT, SNHG10, SIKE1, USP46, FHIP2B, CCDC74B, SPACA9, SAMD12, GPAT3, EPHA6, ZFPL1, ADH5, KTN1, ST6GALNAC4, SLC9A2, WDR93, PUM3, ZNF121, PTCD2, ATPAF2, LRRIQ1, KCTD15, CHSY3, PPIC, DTWD1,
SLC25A43, ZNF140, SYVN1, NUFIP1, COL4A3
